# carbon-carbon lyase activity

Organism: Macaca mulatta
Source: Gene Ontology annotations
Aspect: molecular function
Evidence codes: IEA electronic annotation

Catalysis of the cleavage of C-C bonds by other means than by hydrolysis or oxidation, or conversely adding a group to a double bond.

Genes annotated directly: enables, IEA (9):
- GADL1 (glutamate decarboxylase like 1)
- GAD2 (glutamate decarboxylase 2)
- CSAD (cysteine sulfinic acid decarboxylase)
- HDC (histidine decarboxylase)
- PDXDC1 (pyridoxal dependent decarboxylase domain containing 1)
- DDC (dopa decarboxylase)
- HACL1 (2-hydroxyacyl-CoA lyase 1)
- SGPL1 (sphingosine-1-phosphate lyase 1)
- GAD1 (glutamate decarboxylase 1)

Further genes annotated to more specific terms (39):
A0A1D5QVF7, A0A5F8AC01, ACMSD, ACOD1, ALDOA, ALDOB, ALDOC, AMD1, AZIN1, CLYBL, COQ4, DDT, DERA, ECHDC1, F7BNB2, FAHD1, GGCX, GOT1, HMGCL, HMGCLL1, HOGA1, LOC703026, ME1, MLYCD, MOCS1,
MVD, NPL, ODC1, OSGIN1, PAICS, PCK1, PCK2, PISD, SHMT1, SHMT2, UMPS, URAD, UROD, UXS1

Identifier: GO:0016830
Parent terms: is a lyase activity
Child terms with annotated genes: carboxy-lyase activity (31); aldehyde-lyase activity (9); oxo-acid-lyase activity (6); GTP 3',8'-cyclase activity (1)
